# ZNF589 (zinc finger protein 589)

Organism: Homo sapiens
Source: ChIP-Atlas target genes
Method: ChIP-seq peaks within 1 kb of the transcription start site, averaged over public experiments; at most 1,000 genes are listed

Genes ranked by mean peak score (1000):
ZNF595, P4HB, UBE3C, NDUFAB1, MPND, ARID4A, PGP, MTRNR2L8, NPAS4, DOLPP1, BABAM1, OPLAH, MTRNR2L2, CNOT1, SUMO3, TSLIG1, RBBP4, SUMO2, HTR5A, BMAL1, RGPD2, RGPD1, MPV17L2, SMARCA4, SEC24C,
RIN3, PPP5D1P, CALM3, MARCHF2, FEM1A, CYB5R4, UTP11, PLEKHF2, LZTR1, MYCL, KPNB1, ZBTB14, MTRNR2L9, ADGRB3, MOB1B, DNAJB2, LEMD2, BTNL10P, NADK2, VPS29, RAD9B, CAMTA1, UCKL1, AKR1E2, AP2A2,
C1orf174, RALGDS, UFD1, CDC45, NDUFS7, DGCR8, FGGY, TYW2, TM2D2, ADAM9, CLPX, CXXC1, DAZAP1, RNF130, GFER, AP2S1, ZNF451, NFE2, PTP4A3, CCDC88A, MEF2C, TEDC1, SDE2, TRMT2A, RANBP1,
SPG11, PANK4, BAGE4, BAGE3, BAGE, NAGLU, C1orf159, AP3M2, HM13, RABGAP1L, H4C8, KIAA1586, CABIN1, NUP214, KNL1, SKA2, PRR11, USP31, TDRKH, PAFAH2, OARD1, NFYA, WDR74, MAN2A2, AHCYL2,
TSNAXIP1, RANBP10, SFT2D2, KDM7A, SH3GL1, SRSF6, SRGAP2, SLFN14, RUMY1, ZSCAN31, STK40, RBBP5, NCOA7, POTEE, ANKS6, IL1R1, GRHL1, CHMP4B, C17orf58, CCDC124, POLG, SUPV3L1, CLPB, DHX40, ABCA3,
SCG3, UNK, STRIP1, C21orf58, MED15, GNB1, XKR7, CLSTN1, MXD1, IFRD2, DYNC2I2, C1orf74, SMURF1, LUC7L2, TCERG1, ILF3, PI16, GTF2H4, GYPB, SLC25A6, BANP, UBE2E3, SMARCB1, CDK5RAP2, WDPCP,
MDH1, PIP4P1, ALG6, PRCC, SPINK4, COXFA4, BEST1, MAPK1, VILL, KHSRP, UBALD2, DDIT4, ING3, RRP1B, HSF2BP, TAL1, FASN, PPOX, IQSEC3, ATP5F1E, CCAR1, PPFIA4, NPEPPS, CRKL, TOP3B,
USF2, CHMP3, PRAME, PTBP1, YPEL1, SZRD1, ST7, FMC1-LUC7L2, FMC1, BOD1, MIER1, SLC4A2, HMX3, MRPS15, BNIP3L, DYNLT4, BTBD19, PCBP1, TOR1AIP1, STAU2, HSP90B1, ZNF280A, MAZ, TBL1X, WBP1,
KDM4A, EIF2AK3, PHF12, UBE2L3, SLK, MICOS13, HSD11B1L, HIKESHI, GSTA4, SKIL, SNX12, PRKCA, RUMY3, PMS2, AIMP2, PEX16, SRGAP2B, RIPOR3, PRKCSH, RUMY4, ODAD3, SLC45A4, SSBP1, SNAP29, PI4KA,
FCHSD2, DDX23, CNPY3, KAT5, CPLX2, ATXN7L2, INTS9, HMBOX1, TMEM69, PPIL2, MRPL40, HIRA, GPBP1L1, USP9X, KDM3A, TRMO, EIF3B, CTBP1, CALCOCO1, SKIC2, NELFE, LCOR, ZNF484, SIRT1, LASP1,
VWA7, TMED1, ST3GAL2, PTK2, OTUD7A, NUDCD1, TCEA2, IGF1R, WSB1, FBXL19, GP1BB, SIRT4, RAB30, BLOC1S4, ZNF444, SCAMP5, NUF2, BAG6, NSUN5, ZNF280D, TPGS1, THAP7, AHCTF1, DCT, SRGAP2C,
RUMY2, SEPHS2, AURKAIP1, TXLNA, PHF21A, ORMDL3, LYL1, BAX, PTBP3, GAB2, CAMKK2, HSPA9, PXMP4, LUC7L, TM9SF4, DPP9, TBCCD1, DNAJB11, TBC1D10B, MYL11, CBFA2T3, TMEM259, FBXL5, ADGRG3, RANBP2,
USP28, FKBP8, SULT2B1, GFUS, RPF1, IFT140, CRAMP1, PPP6R1, POLR3E, HERC1, ATP5MC1, HP1BP3, PXT1, NOP53, KCTD20, HPCA, CCRL2, CSTF3, WBP2, RTL10, GNB1L, AK2, TMPPE, MRPL24, GLB1,
NCOA5, GTPBP2, SUZ12, P2RX6, CALR3, C19orf44, S100A2, DNAJC11, PRR14, PRC1, PDE4A, TBX6, NSD2, MST1, VDAC2, SCNM1, LYSMD1, THRAP3, SCYL3, STAT5B, RAD23A, MTMR4, TSSC4, IFTAP, VCPIP1,
SGTA, C8orf44-SGK3, IBA57, SACK1A, PDAP1, METTL3, BUD31, ZCCHC7, RBM42, OR8G2P, NSD1, LYPLA1, TIA1, S100Z, DHDDS, CLCN3, TMEM268, TEX14, RAD51C, H2BC12, H2AC12, H3-3B, TNFAIP1, RBL1, IFT20,
DSTYK, XPO6, RPL31, APBB1, KIFC1, TIPRL, SLC7A5, GBA1, MUS81, CMIP, KIF2A, DYNC1I2, RPS26, PUM1, NAPEPLD, HACD2, ADNP, PLEKHG2, ESYT2, UQCRH, SRRM2, PAK1IP1, LRRC41, KLHL12, C6orf52,
RFX1, TSC2, NTHL1, TMEM242, WWP1, TRPC4AP, RPP40, PATZ1, FBXO31, MMACHC, CHD4, CCDC163, SCAF1, NRBF2, KRTAP2-4, CHCHD2, TCTA, SF3A3, RHOA, ZYX, FAM131B, HSPA6, MLLT10, BRD2, RFC1,
DIP2A, UBE2Q1, AMMECR1, TBC1D17, AKT1S1, ZNF74, MAP4K1, EIF3K, ATG9A, ANKZF1, PEF1, VARS1, GSPT1, FASTKD1, CCNL1, CYCS, BTRC, WTAP, SOD2, ATF3, PRR5, EHBP1L1, ZNF341, SLC39A13, OAZ1,
MALSU1, FAM168B, SLC33A1, POLR2J3, EEF2K, CCDC174, SLC39A3, RUNX1T1, NEUROD4, SYP, IMPACT, EZR, CFAP206, PHB1, CCAR2, FAM222A, TARBP2, PDE12, LAMTOR1, INTS5, RBKS, ERAP1, BARHL1, BABAM2, RCCD1,
MTRNR2L10, COX16, TOR1A, SNRPE, SAYSD1, ICAM2, GALM, COX20, SRP19, SNF8, MRFAP1, RPS13, GSK3B, RPSA, ZNF3, HPS5, GTF2H1, ACTB, SLC35A4, EPS8L3, APBB3, LAMP1, H4C3, AKR1A1, KIFC3,
METTL26, CSTF2T, SAMD9L, INTS4, ZBTB21, SUSD1, SRRT, ZNF274, NR1H3, NFASC, ANAPC10, ACP2, ABCE1, DCK, PPP1R12C, RPS27, PPM1A, UBXN2A, TFPT, SOX6, PRPF31, DFFA, C11orf58, FOXRED2, WASHC2C,
STING1, RNF227, CRELD1, NMT1, DCAKD, TIMM21, SPNS1, RFFL, PHF13, NF1, FBXO15, XKR9, TEAD1, LACTB2, FLYWCH1, AGPS, UBE2Q2, GORAB, NME1-NME2, NME1, TMCC2, SRSF7, RPL24, WHR1, SIK3,
ILF2, DXO, SRSF4, SLMAP, UBE2E2, TNPO3, SYF2, SRRM3, DRC4, ATP5MF-PTCD1, ATP5MF, ASF1B, TRIP6, SCRIB, NOS3, ISG20, BAZ1B, SMDT1, RPL27, MICALL1, LAPTM5, WARS2, TMEM115, RAB7A, SLC33A2,
CASS4, BCAR3, TELO2, PEX3, BCL7C, ADAT2, TMEM101, HMGN4, SPN, PHF19, ZNF576, RALBP1, NUP205, NSUN4, MILR1, IRGQ, SHLD1, ABCF3, STX18, IPO13, EIF2D, DNM1, CIZ1, ATP5MC3, ZSCAN30,
ZNF280C, UBR2, SYNGR4, MR1, CPEB2, RMND1, CCDC146, ASIC4, DCPH1, RAB29, HEMK2, MYL6, KDM1A, PAQR7, JOSD2, SH3BGR, OSBPL8, LCA5L, HMBS, C3orf86P, ZNF335, TRUB2, SERPINB1, PPM1E, PNPO,
NUDT18, MTF2, KLHL20, KAT6A, COQ4, TTC39A, SESN2, SCAMP4, SAP30, CRTC2, ADAT3, TYK2, PMVK, NUP210, MAST2, GNB2, PAPSS1, ZBTB35, TRAPPC3, SNX19, PABPN1, RNF166, POLR2M, CUTC, CTU2,
COX15, ZFYVE27, SET, SPATC1L, PRRC2A, PAXBP1, IL23A, GPR137, COPS6, TMTC3, TMEM41A, PUM3, LTA4H, FBXO42, CEP290, TMEM181, ASB15, ADCYAP1, YTHDF2, TMEM87B, SLC25A11, SIK1B, SIK1, SIAH1, RNF167,
PRKCE, ODC1, CRADD, CACYBP, ZNF510, TRIM59, RAB11B, GYPE, DCAF10, CWC25, ZBTB45, TFEB, SRSF3, SLC26A4, SEC14L1, PPP1R11, CDK12, UBAC1, RAB5IF, NVL, LSM10, TOMM20, TOLLIP, POLDIP3, DRAM2,
CEPT1, ATL3, ZNF77, ZBTB40, SPATS2, RUVBL1, PGM2L1, KIF2C, EPC2, ZNF585A, SCAND3, VEZT, SND1, RIC8B, FGD6, DMAP1, TSPAN31, SEH1L, RUFY1, NELFA, GPATCH8, ZNF628, UBQLN4, SPI1, RC3H2,
LAMTOR2, CDK5, CAND1, RPS7, NCLN, HDAC6, VPS26C, TMEM116, TBC1D25, RYBP, PNKD, ERP29, AAMP, ZC3H11A, PEMT, H4C11, DNPH1, BUB3, URGCP, UBE2D4, TNXB, STAU1, ATP2B1, WDR62, THAP8,
MPDU1, LOC100996842, THAP1, RNPS1, GYPA, F2RL3, PSMD3, EXD1, CSTF1, CHP1, AURKA, TACC1, STAM2, RBM28, KMT2C, GTF2H2C, DCLRE1B, CFAP20, AP4B1, TSNAX, PPIH, PKN1, SEPTIN7, ATXN7L3, STX4,
SREBF2, SMIM10, SCN9A, UBE2H, NFYC, NFX1, HINT3, FNBP4, CYREN, VPS52, STAT3, RPS18, RAP2B, PHF8, NRDE2, NOP14, NFYB, HES4, GTF2I, GRK4, FHL2, ZBTB38, USE1, SLX4IP, SLC44A1,
SCAND1, LARS1, HNRNPF, HES3, TTC13, RPIA, PRMT3, GAPVD1, TRNAU1AP, SLC14A1, RPL37, H4C15, H4C14, H4C12, ZSCAN22, TSC1, RRP1, GFI1B, CHIC2, STXBP3, CHEK1, PCIF1, EFTUD2, DNAAF19, TBL3,
RPL32, PITHD1, PA2G4, KMT2A, HLCS, ABHD16A, TMEM128, SAE1, HCRT, DLGAP4, SIRT2, NFKBIB, BRK1, B3GALNT2, AFF4, ZNF644, TTC9C, TRAF4, TCAIM, REPIN1, HNRNPUL2, CASP2, BCAS2, ZNF32, ZNF140,
VGF, UBAP2L, TPBGL, PREPL, PLSCR2, EVI5, DRG2, CENPS-CORT, CENPS, CAMKMT, LTAP1, C19orf48P, ANK1, ABCF2, ZNF225, SLC25A45, GABPA, CHCHD3, CA1, BBLN, ATP5PF, TCF3, SMARCD2, PPM1G, PPCDC,
HDAC1, ELOC, CIC, ATP6V0B, ZSWIM9, WWP2, SLC67A1, POLR1H, LIG1, FAR1, EIF4B, DDX50, CD2BP2, CFAP418, ZNF268, EXOSC9, EIF1AD, CCDC59, BANF1, METTL9, DRC8, CCDC107, CBX7, RPS11, SLX9,
CEP350, SPOCD1, SNAP47, POLE4, METTL8, LTN1, JMJD4, INVS, ERP44, DPEP2, DCAF17, ZNF84, ARPC2, TP53BP2, KLHDC10, DDX10, COA7, CDK4, ZNF165, PTPRS, PAK1, H4C5, CCNI, CBX4, NUDT13,
BRAF, ZFYVE1, RPS29, MGA, DRAP1, C11orf68, AP3S2, POLR2J, NUPR1, GCLM, EPC1, ZFYVE28, TARBP1, SLC35B4, CFAP99, ADK, ZNF391, YJU2, SDF2L1, PRR13, MAPT, GTF2IRD2B, CHMP7, RBM14-RBM4, RBM14,
MOCS3, DPM1, ACTN4, ZNF524, OGDHL, NBN, FIZ1, EIF2B3, PRRG2, NOSIP, HAUS5, ADO, TSTD2, SYCE2, NCBP1, MRPL45, IGF2R, GET4, ARIH1, IFT56, H1-2, E2F6, BRPF1, AP1M1, ALKBH2,
SYNRG, IWS1, HNRNPH1, ZNF687, ZNF473, VRK3, SELENOH, RSPH3, OXA1L, CLCN7, STK25, PACS2, LUC7L3, HIC2, GTF2IRD2, ECH1, DHPS, DDX19B, CCZ1B, BRF1, AARS1, ZAP70, SMG8, PPP1R12B, LSM2
